Organism: Mus musculus
Source: miEAA, miRBase Pubmed precursor

microRNAs (1):
- mmu-mir-3473b

microRNA set: 20933514
